# oxidoreductase activity, acting on the CH-OH group of donors, NAD or NADP as acceptor

Organism: Sus scrofa
Source: Gene Ontology annotations
Aspect: molecular function
Evidence codes: IBA biological aspect of ancestor; IDA direct assay; IEA electronic annotation

Catalysis of an oxidation-reduction (redox) reaction in which a CH-OH group acts as a hydrogen or electron donor and reduces NAD+ or NADP.

Genes annotated directly (6):
- CBR4 (carbonyl reductase 4): enables, IBA; IEA
- DHRS7C (dehydrogenase/reductase 7C): enables, IBA; IEA
- HSD17B11 (hydroxysteroid 17-beta dehydrogenase 11): enables, IBA
- LOC100626876: enables, IBA
- PRXL2B (peroxiredoxin like 2B): enables, IDA PMID:18006499; IEA
- RDH10 (retinol dehydrogenase 10): enables, IBA

Genes annotated directly: enables, IEA; IBA (5):
- HSD3B1 (hydroxy-delta-5-steroid dehydrogenase, 3 beta- and steroid delta-isomerase 1)
- HSD3B7 (hydroxy-delta-5-steroid dehydrogenase, 3 beta- and steroid delta-isomerase 7)
- NSDHL (NAD(P) dependent 3-beta-hydroxysteroid dehydrogenase NSDHL)
- SDR42E1 (short chain dehydrogenase/reductase family 42E, member 1)
- SDR42E2 (short chain dehydrogenase/reductase family 42E, member 2)

Genes annotated directly: enables, IEA (47):
- HSD17B4 (hydroxysteroid 17-beta dehydrogenase 4)
- CBR1 (carbonyl reductase 1)
- DHRS7B (dehydrogenase/reductase 7B)
- IDH3A (isocitrate dehydrogenase (NAD(+)) 3 catalytic subunit alpha)
- ME1 (malic enzyme 1)
- IDH2 (isocitrate dehydrogenase (NADP(+)) 2)
- A0A5G2RCU2
- SPR (sepiapterin reductase)
- IDH3G (isocitrate dehydrogenase (NAD(+)) 3 non-catalytic subunit gamma)
- LDHA (lactate dehydrogenase A)
- CRYL1 (crystallin lambda 1)
- HADH (hydroxyacyl-CoA dehydrogenase)
- ME2 (malic enzyme 2)
- GPD1L (glycerol-3-phosphate dehydrogenase 1 like)
- UEVLD (UEV and lactate/malate dehyrogenase domains)
- DHRS7 (dehydrogenase/reductase 7)
- HADHA (hydroxyacyl-CoA dehydrogenase trifunctional multienzyme complex subunit alpha)
- CBR2 (carbonyl reductase 2)
- HSD17B10 (hydroxysteroid 17-beta dehydrogenase 10)
- PHGDH (phosphoglycerate dehydrogenase)
- LOC110256480 (carbonyl reductase [NADPH] 1-like)
- MDH2 (malate dehydrogenase 2)
- A0A8W4FJK6
- EHHADH (enoyl-CoA hydratase and 3-hydroxyacyl CoA dehydrogenase)
- ME3 (malic enzyme 3)
- CTBP2 (C-terminal binding protein 2)
- GRHPR (glyoxylate and hydroxypyruvate reductase)
- LOC110256481 (carbonyl reductase [NADPH] 1-like)
- ENTPD1 (ectonucleoside triphosphate diphosphohydrolase 1)
- SORD (sorbitol dehydrogenase)
- LOC110256483 (carbonyl reductase [NADPH] 1-like)
- LOC100157017 (uncharacterized LOC100157017)
- GPD1 (glycerol-3-phosphate dehydrogenase 1)
- A0A287AV28
- IDH3B (isocitrate dehydrogenase (NAD(+)) 3 non-catalytic subunit beta)
- RDH8 (retinol dehydrogenase 8)
- UGDH (UDP-glucose 6-dehydrogenase)
- LDHC (lactate dehydrogenase C)
- DHRS11 (dehydrogenase/reductase 11)
- MDH1B (malate dehydrogenase 1B)
- MDH1 (malate dehydrogenase 1)
- LDHB (lactate dehydrogenase B)
- CBR3 (carbonyl reductase 3)
- CTBP1 (C-terminal binding protein 1)
- HMGCR (3-hydroxy-3-methylglutaryl-CoA reductase)
- IDH1 (isocitrate dehydrogenase (NADP(+)) 1)
- LOC100622246 (carbonyl reductase [NADPH] 1)

Further genes annotated to more specific terms (63):
A0A287APX3, A0A287B476, A0A287BB58, A0A287BRI4, ADH1C, ADH4, ADH5, ADHFE1, AKR1A1, AKR1B1, AKR1C1, AKR1C2, AKR1C3, AKR1D1, AKR1E2, AKR7A2, BDH1, BDH2, DCXR, DHDH, DHRS3, DHRS4, DHRS9, FASN, G6PD,
GFUS, GMPR2, H6PD, HIBADH, HPGD, HSD11B1, HSD11B1L, HSD17B1, HSD17B12, HSD17B13, HSD17B2, HSD17B3, HSD17B6, HSD17B7, HSD17B8, IMPDH1, IMPDH2, KCNAB1, KCNAB3, KDSR, LDHD, LOC100512656, LOC100512795, LOC100626199, LOC110261008,
MIOX, P83049, PGD, PTGR1, RDH11, RDH12, RDH13, RDH14, RDH16, RDH5, SDR9C7, SRD5A2, TDH

Identifier: GO:0016616
Parent terms: is a oxidoreductase activity, acting on CH-OH group of donors
Child terms with annotated genes: acylglycerone-phosphate reductase (NADP+) activity (1); (3S)-3-hydroxyacyl-CoA dehydrogenase (NAD+) activity (5); 3-hydroxybutyrate dehydrogenase activity (2); IMP dehydrogenase activity (3); UDP-glucose 6-dehydrogenase activity (1); 3-oxoacyl-[acyl-carrier-protein] reductase (NADPH) activity (2); glucose-6-phosphate dehydrogenase activity (2); hydroxymethylglutaryl-CoA reductase (NADPH) activity (1); isocitrate dehydrogenase [NAD(P)+] activity (4); malate dehydrogenase (decarboxylating) (NAD+) activity (1); malate dehydrogenase (decarboxylating) (NADP+) activity (2); phosphogluconate dehydrogenase (decarboxylating) activity (1); phosphoglycerate dehydrogenase activity (1); sepiapterin reductase (NADP+) activity (1); 3-hydroxyisobutyrate dehydrogenase activity (1); L-threonine 3-dehydrogenase activity (1); 15-hydroxyprostaglandin dehydrogenase (NAD+) activity (1); 4-oxoproline reductase activity (1); hydroxypyruvate reductase [NAD(P)H] activity (2); alcohol dehydrogenase [NAD(P)+] activity (46); L-malate dehydrogenase (NAD+) activity (4); steroid dehydrogenase activity, acting on the CH-OH group of donors, NAD or NADP as acceptor (25); prostaglandin H2 endoperoxidase reductase activity (2); 13-lipoxin reductase activity (1); D-xylulose reductase activity (2); 3-hydroxy-2-methylbutyryl-CoA dehydrogenase activity (1); cholest-5-ene-3-beta,7-alpha-diol 3-beta-dehydrogenase activity (1); prostaglandin F synthase activity (1); 15-hydroxyprostaglandin-D dehydrogenase (NADP+) activity (6); 15-hydroxyprostaglandin dehydrogenase (NADP+) activity (6); 15-hydroxyicosatetraenoate dehydrogenase activity (1); 3-dehydrosphinganine reductase activity (1); allyl-alcohol dehydrogenase activity (2); aryl-alcohol dehydrogenase (NADP+) activity (2); D-xylose 1-dehydrogenase (NADP+) activity (1); galactose 1-dehydrogenase (NADP+) activity (1); glucose 1-dehydrogenase [NAD(P)+] activity (2); L-glucuronate reductase activity (2); glucuronolactone reductase activity (1); glycerol-3-phosphate dehydrogenase [NAD(P)+] activity (1); glycerol dehydrogenase (NADP+) activity (2); L-xylulose reductase (NADPH) activity (2); L-gulonate 3-dehydrogenase activity (1); omega-hydroxydecanoate dehydrogenase activity (1); prostaglandin E2 9-reductase activity (6); ribose 1-dehydrogenase (NADP+) activity (1); 1,5-anhydro-D-fructose reductase activity (1); GDP-L-fucose synthase activity (1); S-(hydroxymethyl)glutathione dehydrogenase [NAD(P)+] activity (2); S-nitrosoglutathione reductase (NADH) activity (2); L-2-hydroxycarboxylate dehydrogenase (NAD+) activity (4); glyoxylate reductase activity (2); (3R)-3-hydroxyacyl-CoA dehydrogenase (NAD+) activity (2); (R)-2-hydroxyglutarate (NAD+) dehydrogenase activity (1); (2R)-2-hydroxyacid dehydrogenase (NAD+) activity (2); very-long-chain 3-oxoacyl-CoA reductase activity (1); S-nitrosoglutathione reductase (NADPH) activity (2); cardiolipin dehydrogenase (NAD+) activity (1); methylglyoxal reductase (NADPH) (acetol producing) activity (1)
